Gene list: ccl23
Species: Homo sapiens
Database: Harmonizome dataset GeneRIF Biological Term Annotations
Description: chemokine (C-C motif) ligand 23. This gene is one of several chemokine genes clustered on the q-arm of chromosome 17. Chemokines form a superfamily of secreted proteins involved in immunoregulatory and inflammatory processes. The superfamily is divided into four subfamilies based on the arrangement of the N-terminal cysteine residues of the mature peptide. This chemokine, a member of the CC subfamily, displays chemotactic activity on resting T lymphocytes and monocytes, lower activity on neutrophils and no activity on activated T lymphocytes. The protein is also a strong suppressor of colony formation by a multipotential hematopoietic progenitor cell line. In addition, the product of this gene is a potent agonist of the chemokine (C-C motif) receptor 1. Alternative splicing results in multiple transcript variants that encode different isoforms. [provided by RefSeq, Jul 2013] (NCBI Entrez Gene Database, 6368)
Set type: biological term
Association: gene-biological term associations from literature-supported statements describing functions of genes
Measurement: association by literature curation

Genes (11):
- ADAMTS8 (ADAM metallopeptidase with thrombospondin type 1 motif 8)
- CCL23 (C-C motif chemokine ligand 23)
- CSF1 (colony stimulating factor 1)
- CXCL13 (C-X-C motif chemokine ligand 13)
- IL4 (interleukin 4)
- KDR (kinase insert domain receptor)
- MMP2 (matrix metallopeptidase 2)
- STAT6 (signal transducer and activator of transcription 6)
- TNF (tumor necrosis factor)
- TNFRSF9 (TNF receptor superfamily member 9)
- TNFSF15 (TNF superfamily member 15)
